Hereditary continuous muscle fiber activity
Homo sapiens, Orphanet rare diseases and associated genes

Hereditary continuous muscle fiber activity is a rare, non-dystrophic myopathy characterized by generalized myokymia and increased muscle tone associated with delayed motor milestones, leg stiffness, spastic gait, hyperreflexia and Babinski sign. Symptoms may be worsened by febrile illness or anesthesia.

Identifier: ORPHA:972
Parent terms: is a Neurological muscular channelopathy due to a genetic potassium channel defect; is a Non-dystrophic myopathy

Associated genes (1):
- KCNA1 (potassium voltage-gated channel subfamily A member 1): disease-causing germline mutation(s), PMID:17136396
